# e2V

Organism: Caenorhabditis elegans
Source: Alliance of Genome Resources curated wild-type expression

Pharyngeal epithelial cells

Genes expressed here (3):
- ceh-2 (Homeobox protein ceh-2): (Nematoda Life Stage, immunohistochemistry) PMID:12810585; (Nematoda Life Stage, in situ reporter) PMID:12810585
- dgn-1 (Dystroglycan 1): (Nematoda Life Stage, in situ reporter) PMID:16611689
- ref-1 (Regulator of fusion ref-1): (Nematoda Life Stage, in situ reporter) PMID:18410731

Identifier: WBbt:0004550
Parent terms: is a e2
